# keratosis palmoplantaris striata 1

Organism: Rattus norvegicus
Source: Rat Genome Database disease ontology annotations
Evidence codes: ISO sequence orthology

A keratosis palmoplantaris striata that is characterized by hyperkeratotic lesions that are restricted to the pressure regions extending longitudinally in the length of each finger to the palm and that has material basis in heterozygous mutation in the DSG1 gene on chromosome 18q12.

Genes annotated directly (1):
- Dsg1 (desmoglein 1): ISO from CTD; ISO from OMIM; ISO PMID:10332028; 1 more

Identifier: DOID:0081108
Synonyms: keratoderma, palmoplantar striate form 1; Keratoderma, Palmoplantar, Striate Form I; Keratosis Palmoplantaris Striata I; KPPS1; PALMOPLANTAR KERATODERMA I, STRIATE, FOCAL, OR DIFFUSE; PPKS1
Parent terms: is a autosomal dominant disease; is a keratosis palmoplantaris striata
